ZNF524 (zinc finger protein 524)
Homo sapiens, ChEA3 tissue library, upper GI

Content: genes co-expressed with the factor in samples of this tissue

Co-expressed genes (300):
MTCYBP4, SUCLA2P1, CNOT7P2, NPM1P18, SCRT2, RP11-356O24.1, RP11-571F15.2, TCN2, RP1-152L7.8, MDH1B, FEZF1, NTS, ANP32BP3, NIPAL4, TXNL4B, TRBC2, RP4-673D20.6, ZNF8-ERVK3-1, RPL12P30, EVC2, MANBA, RPL12P37, USP12, PPIL6, ANXA7,
RP5-1022E24.6, EXOSC4, FNDC4, GTSF1, FAAH2, PDGFC, PEX16, OTUD3, PAH, RP4-539M6.19, CTB-134H23.3, DOK1, FAHD2A, RP5-882O7.1, C14orf119, WNT7A, PXMP2, PLPPR3, DMRT1, ZNF675, MAT2B, F8A3, GIPC2, PPP1R3D, EDAR,
TTC12, FERRY3, USH2A, RBAK, RP11-134E15.2, PROS1, HOXC11, NME9, TXNDC2, TMOD1, ZNF496, MIB2, PHAX, MTPN, TRIM62, ENOX2, SLC38A9, ADIPOR1, PRR15, AFG3L1P, RP4-665N4.4, GLRX2, SEC11A, RMI2, PHEX,
PEX12, DRAM2, CREG1, ZMAT2, GID8, PWWP2B, CTNNAL1, UBL3, RNF10, CTD-2384B9.1, ATP5MGP2, AGGF1P8, PSTPIP1, ZNF271P, AC009336.19, RPL23AP44, HMGB1P12, SUZ12, MTND4P34, CISD2, KNCN, ANKRD20A7P, VAMP4, KRTAP9-8, CRY1,
ANKRD18DP, KLHDC1, ASS1P7, XKR6, SMARCA4, BEGAIN, LMOD2, OR12D3, PTS, CCDC74B, AGAP2, GUSBP1, BEND3, PGS1, LRRC77P, COA6, PLEKHG1, MB21D2, CCDC60, RP5-1106E3.1, HCRTR2, BCL2L12, DLGAP3, KRT18P32, SRCIN1,
IRX3, RUVBL1, KLF16, NR2C2AP, STRADB, PTMAP2, TXLNG, WNT16, DCDC2, RPL17P1, PPIL1, MIPEPP1, FAHD2CP, BMS1P15, SMAGP, ZNF709, CTD-2616J11.11, MNAT1, RP11-190G13.4, RP11-7D5.2, PRDX2, RP4-700A9.1, RP11-778J16.2, RP11-115L11.1, GON7,
DCAF12, RP11-562I5.2, TXNP3, GAB4, RP4-706A16.3, SEPHS1, IRAG2, HRG, CENPW, AP000619.5, POU2F2, SETP20, RP4-633I8.3, EXO5, ZNF853, PPM1A, MPC2, UNC5D, RP4-775C13.1, AKAP6, LRRC46, GJC2, CENPM, SIGLEC14, HOPX,
PATE2, AC104308.2, POLL, RNASEK-C17orf49, AIMP2, PAK1IP1, CLCN3, PHOSPHO2, IGSF8, HNRNPA1P21, HINT2, ALK, RP11-112N23.1, RP11-277B15.1, PODNL1, CSNK1G2, DCAF12L2, RBMX2, EIF3EP2, GPX6, DAGLA, TMEM185B, ITGBL1, AURKC, COX6B1P4,
FSD1L, MGST2, MRPL20, LRP1B, TRIM63, GLIS3, CTD-2349P21.1, RP11-681N23.1, RPL7AP69, H1-8, TRAPPC13P1, RP11-429A20.2, PFN1P9, ADRA2B, ETV6, C20orf96, FKBP1B, AC005786.3, SLC25A15, RP11-155G14.1, TRIP12, RP11-368N21.1, DARS1, TEX29, PPP3CA,
RP4-612C19.1, EIF2A, RPS6KC1, NXT1, ATF5, RFX8, COQ2, SLC5A8, RARA, SRSF8, HMGN5, PLEKHG4B, TM7SF2, IL20RA, DDI2, HBG1, CTSLP2, SMIM1, MTFP1, SLC35G5, SLC5A12, NCAPGP2, MED28P8, ELK3, RPL21P38,
PHB1P20, TFB1M, RP11-416L21.1, RP11-692C23.1, KB-1562D12.2, CTD-2124B8.2, AC098592.7, TRUB2, RP11-12K11.1, RP11-651K21.1, UNC119, DNAH10OS, STAT5A, RPSAP39, DNMBP, SLC25A26, DCK, ELMOD1, YWHAQP7, C19orf33, AC005042.2, OR56A5, OPRM1, RP11-269C4.1, CEP41,
CLDN23, CYSLTR2, ZNF287, ARHGDIB, PPA2, SPOP, GAS2L2, RP11-22B10.3, SPA17, INPP5K, RBM22P4, SPRED2, CRIPT, TMEM132A, TFPT, DNAJC19P7, ARPC3, IRAK1BP1, LRP8, PARP11, RAB13, C5orf46, KCNA2, TCEA1, RP11-927P21.5
